# cellular response to cadmium ion

Organism: Homo sapiens
Source: Gene Ontology annotations
Aspect: biological process
Evidence codes: IBA biological aspect of ancestor; IDA direct assay; IEA electronic annotation; IEP expression pattern

Any process that results in a change in state or activity of a cell (in terms of movement, secretion, enzyme production, gene expression, etc.) as a result of a cadmium (Cd) ion stimulus.

Genes annotated directly (12):
- CYBB (cytochrome b-245 beta chain): involved in, IEA
- DAXX (death domain associated protein): involved in, IDA PMID:15016915
- HSF1 (heat shock transcription factor 1): involved in, IDA PMID:10359787; IDA PMID:11514557; IDA PMID:15016915
- MT1A (metallothionein 1A): involved in, IEP PMID:16827180; IBA
- MT1E (metallothionein 1E): involved in, IEP PMID:16827180; IBA
- MT1F (metallothionein 1F): involved in, IEP PMID:16827180; IBA
- MT1G (metallothionein 1G): involved in, IEP PMID:16827180; IEP PMID:19330122; IEP PMID:3403543; IBA
- MT1H (metallothionein 1H): involved in, IEP PMID:16827180; IBA
- MT1X (metallothionein 1X): involved in, IEP PMID:16827180; IBA
- PPP5C (protein phosphatase 5 catalytic subunit): involved in, IEA
- SOD1 (superoxide dismutase 1): involved in, IEA
- SUMO1 (small ubiquitin like modifier 1): involved in, IDA PMID:11514557

Genes annotated directly: involved in, IBA (8):
MT1B MT1DP MT1HL1 MT1L MT1M MT2A MT3 MT4

Further genes annotated to more specific terms (3):
- ABCB6 (ATP binding cassette subfamily B member 6 (LAN blood group))
- SLC11A1 (solute carrier family 11 member 1)
- SLC39A8 (solute carrier family 39 member 8)

Identifier: GO:0071276
Synonyms: cellular response to cadmium
Parent terms: is a response to cadmium ion; is a cellular response to metal ion
Child terms with annotated genes: cellular detoxification of cadmium ion (3)
